Increased gastric cancer
Homo sapiens, Enrichr library DisGeNET

Set type: genes associated with a disease
Resource: https://www.disgenet.org

Genes (22):
CTNNB1 SDHB FLCN KIT NRAS APC PIK3CA PDGFRA MLH1 AKT1 DCC MSH2 EP300 AXIN2 MSH6 TP53 DLC1 SDHA FGFR3 BUB1B SDHC SRC
